Organism: Danio rerio
Source: FishEnrichr library GO Cellular Component 2018
Set type: genes annotated to a Gene Ontology cellular component

Genes (19):
- rgmb (repulsive guidance molecule BMP co-receptor b)
- cpo (carboxypeptidase O)
- folr (folate receptor)
- hjv (hemojuvelin BMP co-receptor)
- si:dkeyp-93a5
- lypd6 (LY6/PLAUR domain containing 6)
- thy1 (Thy-1 cell surface antigen)
- rgma (repulsive guidance molecule BMP co-receptor a)
- efna5b (ephrin A5b)
- prmt8b (protein arginine methyltransferase 8b)
- si:ch211-215c18
- efna1b (ephrin A1b)
- rtbdn (retbindin)
- zgc:100868 (zgc:100868)
- si:dkey-246i14
- efna1a (ephrin A1a)
- si:dkeyp-69c1
- si:ch73-182e20
- zgc:165423 (zgc:165423)

Gene set: anchored component of plasma membrane (GO:0046658)
